# BRF1

Organism: Homo sapiens
Source: Harmonizome dataset Pathway Commons Protein-Protein Interactions
Set type: interacting protein
Association: protein-protein associations from low-throughput or high-throughput protein-protein interaction data
Measurement: association by data aggregation

BRF1, RNA polymerase III transcription initiation factor 90 kDa subunit. This gene encodes one of the three subunits of the RNA polymerase III transcription factor complex. This complex plays a central role in transcription initiation by RNA polymerase III on genes encoding tRNA, 5S rRNA, and other small structural RNAs. The gene product belongs to the TF2B family. Several alternatively spliced variants encoding different isoforms, that function at different promoters transcribed by RNA polymerase III, have been identified. [provided by RefSeq, Jun 2011] (NCBI Entrez Gene Database, 2972)

Genes (19):
- PCBD2 (pterin-4 alpha-carbinolamine dehydratase 2)
- TBP (TATA-box binding protein)
- RBL2 (RB transcriptional corepressor like 2)
- APP (amyloid beta precursor protein)
- GTF3C2 (general transcription factor IIIC subunit 2)
- CSNK2A2 (casein kinase 2 alpha 2)
- GTF3C3 (general transcription factor IIIC subunit 3)
- TP53 (tumor protein p53)
- RB1 (RB transcriptional corepressor 1)
- RBL1 (RB transcriptional corepressor like 1)
- SUMO2 (small ubiquitin like modifier 2)
- UBC (ubiquitin C)
- GTF3C5 (general transcription factor IIIC subunit 5)
- DTNBP1 (dystrobrevin binding protein 1)
- POLR3F (RNA polymerase III subunit F)
- GTF3C4 (general transcription factor IIIC subunit 4)
- GTF3A (general transcription factor IIIA)
- CSNK2A1 (casein kinase 2 alpha 1)
- GTF3C1 (general transcription factor IIIC subunit 1)

Link: http://www.ncbi.nlm.nih.gov/gene/2972
